DrugBank Drug Targets
Organism: Homo sapiens
Source: Harmonizome
Sets of proteins targeted by drugs by manual literature curation

## 1,5-Dideoxy-1,5-Imino-D-Mannitol
Genes: MAN2A1

## MN-305
Genes: HTR1A

## Apixaban
A pyrazolopyridine that is 7-oxo-4,5,6,7-tetrahydro-1H-pyrazolo[3,4-c]pyridine-3-carboxamide substituted at position 1 by a 4-methoxyphenyl group and at position 6 by a 4-(2-oxopiperidin-1-yl)phenyl group. It is used for the prevention and treatment of thromboembolic diseases. (Chemical Entities of Biological Interest Ontology, CHEBI_72296)
Genes: ABCG2, CYP2J2, F10

## Elsamitrucin
Genes: TOP1, TOP2A

## Metamizole
A pyrazole that is antiipyrine substituted at C-4 by a methyl(sulfomethyl)amino group, the sodium salt of which, metamizole sodium, was widely used as a powerful analgesic and antipyretic, but withdrawn from many markets from the 1970s due to a risk of causing risk of causing agranulocytosis. (Chemical Entities of Biological Interest Ontology, CHEBI_62088)
Genes: CYP2B6, PTGS1

## LY374571
Genes: MTHFD1

## 6-(2,3,4,5,6,7-HEXAHYDRO-2,4,4-TRIMETHYL-1-METYLENEINDEN-2-YL)-3-METHYLHEXA-2,4-DIENOIC ACID
Genes: CRABP2

## APD668
Genes: GPR119

## ATL1101
Genes: IGF1R

## 4-HYDROXYBENZALDEHYDE O-(CYCLOHEXYLCARBONYL)OXIME
Genes: MIF

## Lutropin alfa
Genes: LHCGR

## Pimozide
Genes: CALM1, CYP2E1, CYP3A7, DRD2, DRD3, KCNH2

## Cilostazol
A lactam that is 3,4-dihydroquinolin-2(1H)-one in which the hydrogen at position 6 is substiuted by a 4-(1-cyclohexyl-1H-tetrazol-5-yl)butoxy group. (Chemical Entities of Biological Interest Ontology, CHEBI_31401)
Genes: CYP3A7, PDE3A

## Aniracetam
Genes: DRD2, GRIA2, GRIA3, HTR2A

## 1-(5-CHLORO-2-METHOXYPHENYL)-3-{6-[2-(DIMETHYLAMINO)-1-METHYLETHOXY]PYRAZIN-2-YL}UREA
Genes: CHEK1

## ATL1102
Genes: ITGA4

## SD118
Genes: IL1R1, TNF

## (1s)-1-(9-Deazaadenin-9-Yl)-1,4,5-Trideoxy-1,4-Imino-5-Methylthio-D-Ribitol
Genes: MTAP

## Flupirtine
Genes: ADRA2A

## Quinidine barbiturate
Genes: GABRA1, GABRA2, GRIA2, KCNK1, SCN5A

## PCL-016
Genes: UBR4, ZFY

## MB07803
Genes: FBP1

## Flucloxacillin
A penicillin compound having a 6beta-[3-(2-chloro-6-fluorophenyl)-5-methyl-1,2-oxazole-4-carboxamido] side-chain. (Chemical Entities of Biological Interest Ontology, CHEBI_5098)
Genes: CYP3A4

## TBC-3711
Genes: EDN1

## Ranibizumab
Genes: VEGFA

## (2r,3r,4s,5r)-2-Acetamido-3,4-Dihydroxy-5-Hydroxymethyl-Piperidinium
Genes: HEXB, KCNMB2

## Fenfluramine
Genes: CYP2D6, HTR2B, HTR2C, SLC6A4

## CRA_1801
Genes: PRSS1

## S-Methylcysteine
Genes: CTSD, FABP1, MGMT

## Raloxifene
A benzothiophene that has formula C28H27NO4S. (Chemical Entities of Biological Interest Ontology, CHEBI_8772)
Genes: AOX1, CYP19A1, CYP2B6, CYP2C8, ESR1, ESR2

